Organism: Mus musculus
Source: Mouse Genome Informatics, Mammalian Phenotype annotations of single-gene genotypes

Genes whose perturbation gives this phenotype (56):
- Arl4d (ADP-ribosylation factor-like 4D): Arl4d<tm1a(EUCOMM)Wtsi>/Arl4d<tm1a(EUCOMM)Wtsi>
- Atpaf2 (ATP synthase mitochondrial F1 complex assembly factor 2): Atpaf2<tm1a(KOMP)Wtsi>/Atpaf2<+>
- b2b1249Clo: b2b1249Clo/b2b1249Clo
- Bmp2 (bone morphogenetic protein 2): Bmp2<tm1(KOMP)Vlcg>/Bmp2<+> PMID:29198724
- Bmp4 (bone morphogenetic protein 4): Bmp4<tm1.1Jlch>/Bmp4<tm1.1Jlch> PMID:16624858; Bmp4<tm2Blh>/Bmp4<+> PMID:16624858
- Bmp5 (bone morphogenetic protein 5): Bmp5<se-2OZb>/Bmp5<se-2OZb> PMID:1339316; Bmp5<se>/Bmp5<se> PMID:7710253; Bmp5<se>/Bmp5<se> PMID:20284341
- Bmp7 (bone morphogenetic protein 7): Bmp7<tm1Kry>/Bmp7<tm1Kry> PMID:7590255
- Bmper (BMP-binding endothelial regulator): Bmper<tm1Ysas>/Bmper<tm1Ysas> PMID:17035289; Bmper<tm2Ysas>/Bmper<tm2Ysas> PMID:17035289; Bmper<tm1Emdr>/Bmper<tm1Emdr> PMID:18789316
- Bmpr2 (bone morphogenetic protein receptor type 2): Bmpr2<tm1Kml>/Bmpr2<tm1Kml> PMID:12441304
- Brd2 (bromodomain containing 2): Brd2<em1(IMPC)Wtsi>/Brd2<em1(IMPC)Wtsi>
- Cbx2 (chromobox 2): Cbx2<tm1Cim>/Cbx2<tm1Cim> PMID:9043087
- Cdx1 (caudal type homeobox 1): Cdx1<tm1Pgr>/Cdx1<tm1Pgr> PMID:16396910
- Chtop (chromatin target of PRMT1): Chtop<tm1a(EUCOMM)Wtsi>/Chtop<tm1a(EUCOMM)Wtsi>
- Cirsr (corepressor of RBPJ and splicing regulator): Cir1<tm3a(KOMP)Wtsi>/Cir1<tm3a(KOMP)Wtsi>
- Dh (dominant hemimelia): Dh/Dh; Dh/Dh PMID:8689588; Dh/Dh<+> PMID:8689588
- Dll3 (delta like canonical Notch ligand 3): Dll3<tm1Rbe>/Dll3<tm1Rbe> PMID:11923214
- Dusp4 (dual specificity phosphatase 4): Dusp4<tm1a(EUCOMM)Wtsi>/Dusp4<tm1a(EUCOMM)Wtsi>
- En1 (engrailed 1): En1<tm1Alj>/En1<tm1Alj> PMID:7925010
- Flnb (filamin, beta): Flnb<skm2>/Flnb<skm2> PMID:23979929
- Foxc2 (forkhead box C2): Foxc2<tm1Blh>/Foxc2<tm1Blh> PMID:9106663
- Fst (follistatin): Fst<tm1Zuk>/Fst<tm1Zuk> PMID:7885475
- Hes7 (hes family bHLH transcription factor 7): Hes7<tm1Kag>/Hes7<tm1Kag> PMID:11641270; Hes7<tm1.1Dihz>/Hes7<tm1.1Dihz> PMID:19956724; Hes7<tm1.1Ybes>/Hes7<tm1.1Ybes> PMID:25248974; 2 more
- Hira (histone cell cycle regulator): Hira<tm1a(EUCOMM)Wtsi>/Hira<+>
- Hoxa11 (homeobox A11): Hoxa11<tm1Ssp>/Hoxa11<tm1Ssp> PMID:7902826
- Hoxb6 (homeobox B6): Hoxb6<tm1Mrc>/Hoxb6<tm1Mrc> PMID:7828847; Hoxb6<tm1Cka>/Hoxb6<tm1Cka> PMID:10996827
- Hoxb7 (homeobox B7): Hoxb7<tm1Mrc>/Hoxb7<tm1Mrc> PMID:9784603
- Hoxc10 (homeobox C10): Hoxc10<tm1Emca>/Hoxc10<tm1Emca> PMID:19623272
- Kmt2a (lysine (K)-specific methyltransferase 2A): Kmt2a<tm1Sjk>/Kmt2a<+> PMID:7477409; Kmt2a<tm1Clgr>/Kmt2a<+> PMID:16981007
- Lfng (LFNG O-fucosylpeptide 3-beta-N-acetylglucosaminyltransferase): Lfng<tm1Grid>/Lfng<tm1Grid> PMID:14960495
- Map3k4 (mitogen-activated protein kinase kinase kinase 4): Map3k4<tm1Glj>/Map3k4<+> PMID:16199873
- Mdfi (MyoD family inhibitor): Mdfi<tm1Krt>/Mdfi<tm1Krt> PMID:9799236
- Mllt3 (myeloid/lymphoid or mixed-lineage leukemia; translocated to, 3): Mllt3<tm1.1Thr>/Mllt3<tm1.1Thr> PMID:12242306; Mllt3<tm1Thr>/Mllt3<tm1Thr> PMID:12242306
- Nacc1 (nucleus accumbens associated 1, BEN and BTB (POZ) domain containing): Nacc1<tm1.1Jlwa>/Nacc1<tm1.1Jlwa> PMID:23922682
- Ndc1 (NDC1 transmembrane nucleoporin): Ndc1<sks>/Ndc1<sks> PMID:3220432
- Pds5b (PDS5 cohesin associated factor B): Pds5b<tm1Jmi>/Pds5b<tm1Jmi> PMID:17652350
- Polr1e (polymerase (RNA) I polypeptide E): Polr1e<tm1a(KOMP)Wtsi>/Polr1e<+>
- Ppp5c (protein phosphatase 5, catalytic subunit): Ppp5c<tm1a(EUCOMM)Wtsi>/Ppp5c<tm1a(EUCOMM)Wtsi>; Ppp5c<tm1a(EUCOMM)Wtsi>/Ppp5c<tm1a(EUCOMM)Wtsi> PMID:24652767
- Psen1 (presenilin 1): Psen1<tm1Shn>/Psen1<tm1Shn> PMID:9160754
- Psip1 (PC4 and SFRS1 interacting protein 1): Psip1<Gt(betageo)1Hgs>/Psip1<Gt(betageo)1Hgs> PMID:16980622
- Ptch1 (patched 1): Ptch1<tm1Zim>/Ptch1<+> PMID:9585239
- Ripply2 (ripply transcriptional repressor 2): Ripply2<tm1Asas>/Ripply2<tm1Asas> PMID:17531978
- sb (stub): sb/sb
- Setd1a (SET domain containing 1A): Setd1a<tm1a(EUCOMM)Wtsi>/Setd1a<+>
- Shh (sonic hedgehog signaling molecule): Shh<tm1Chg>/Shh<tm1Chg> PMID:8837770
- Slc35a3 (solute carrier family 35 (UDP-N-acetylglucosamine (UDP-GlcNAc) transporter), member 3): Slc35a3<em1Tfric>/Slc35a3<em1Tfric> PMID:37053259
- St18 (suppression of tumorigenicity 18): St18<tm1a(KOMP)Wtsi>/St18<tm1a(KOMP)Wtsi>
- T (brachyury, T-box transcription factor T): T<Wis>/T<+> PMID:8293872
- Tcf15 (transcription factor 15): Tcf15<tm1Eno>/Tcf15<tm1Eno> PMID:8955271
- Tert (telomerase reverse transcriptase): Tert<tm1Sear>/Tert<tm1Sear> PMID:19571879
- Uncx (UNC homeobox): Uncx<tm1Akis>/Uncx<tm1Akis> PMID:10804169; Uncx<tm1Pgr>/Uncx<tm1Pgr> PMID:10804168
- Vangl2 (VANGL planar cell polarity 2): Vangl2<Lp>/Vangl2<Lp> PMID:13435227
- Vrtn (vertebrae development associated): Vrtn<em#Lhhg>/Vrtn<+> PMID:29904281
- Wbp11 (WW domain binding protein 11): Wbp11<em1Gcha>/Wbp11<+> PMID:33276377
- Wfikkn1 (WAP, FS, Ig, KU, and NTR-containing protein 1): Wfikkn1<tm1.1Sjl>/Wfikkn1<tm1.1Sjl> PMID:24019467
- Zc3hc1 (zinc finger, C3HC type 1): Zc3hc1<tm1a(KOMP)Wtsi>/Zc3hc1<tm1a(KOMP)Wtsi>
- Zic3 (zinc finger protein of the cerebellum 3): Zic3<tm1Jwb>/Zic3<tm1Jwb> PMID:17127413; Zic3<tm1Jwb>/Y PMID:17127413

Further genes annotated to more specific terms (4):
H13 Msgn1 Wdr35 Axin1

Phenotype: decreased rib number
fewer than normal numbers of the pairs of bony structures that make up the body wall
Identifier: MP:0003345
Synonyms: decreased number of ribs; reduced rib number
Parent terms: is a abnormal rib morphology
Child terms with annotated genes: absent ribs (5)
